TGOLN2
Homo sapiens, miEAA, NPInter mature

microRNAs (98):
- hsa-miR-101-3p
- hsa-miR-106a-3p
- hsa-miR-106b-3p
- hsa-miR-1202
- hsa-miR-1226-3p
- hsa-miR-1252-5p
- hsa-miR-1264
- hsa-miR-1278
- hsa-miR-128-3p
- hsa-miR-1302
- hsa-miR-130a-3p
- hsa-miR-130b-3p
- hsa-miR-135b-3p
- hsa-miR-144-3p
- hsa-miR-146a-3p
- hsa-miR-146b-3p
- hsa-miR-148a-3p
- hsa-miR-148b-3p
- hsa-miR-150-3p
- hsa-miR-152-3p
- hsa-miR-155-3p
- hsa-miR-15b-5p
- hsa-miR-16-1-3p
- hsa-miR-17-3p
- hsa-miR-186-3p
- hsa-miR-19a-3p
- hsa-miR-19b-1-5p
- hsa-miR-20a-3p
- hsa-miR-20b-3p
- hsa-miR-2113
- hsa-miR-216a-3p
- hsa-miR-27a-3p
- hsa-miR-27b-3p
- hsa-miR-29a-3p
- hsa-miR-29b-2-5p
- hsa-miR-301a-3p
- hsa-miR-301b-3p
- hsa-miR-3123
- hsa-miR-3126-3p
- hsa-miR-3142
- hsa-miR-3163
- hsa-miR-3182
- hsa-miR-3190-5p
- hsa-miR-3194-5p
- hsa-miR-3200-3p
- hsa-miR-320a-3p
- hsa-miR-320b
- hsa-miR-320c
- hsa-miR-320d
- hsa-miR-338-3p
- hsa-miR-3666
- hsa-miR-3681-3p
- hsa-miR-370-3p
- hsa-miR-423-3p
- hsa-miR-4258
- hsa-miR-4264
- hsa-miR-4265
- hsa-miR-4295
- hsa-miR-4298
- hsa-miR-4311
- hsa-miR-4313
- hsa-miR-454-3p
- hsa-miR-490-3p
- hsa-miR-491-3p
- hsa-miR-498-5p
- hsa-miR-499a-3p
- hsa-miR-512-3p
- hsa-miR-513c-5p
- hsa-miR-514b-3p
- hsa-miR-518a-3p
- hsa-miR-518d-3p
- hsa-miR-518e-3p
- hsa-miR-518f-3p
- hsa-miR-519a-3p
- hsa-miR-519b-3p
- hsa-miR-519c-3p
- hsa-miR-519d-3p
- hsa-miR-520c-3p
- hsa-miR-520g-3p
- hsa-miR-520h
- hsa-miR-522-3p
- hsa-miR-523-3p
- hsa-miR-526a-5p
- hsa-miR-526b-3p
- hsa-miR-527
- hsa-miR-548c-3p
- hsa-miR-548l
- hsa-miR-562
- hsa-miR-577
- hsa-miR-630
- hsa-miR-634
- hsa-miR-649
- hsa-miR-671-3p
- hsa-miR-759
- hsa-miR-764
- hsa-miR-766-3p
- hsa-miR-877-3p
- hsa-miR-93-3p
